SRSF3 (serine and arginine rich splicing factor 3) (part 4 of 6)
Homo sapiens, GTRD 20.06

Method: at least one ChIP-seq meta-cluster of the factor in the promoter, -1000 to +100 bp from the transcription start site

Bound genes, continued:
GNAL, GNAO1, GNAO1-DT, GNAQ, GNAS, GNAS-AS1, GNAT2, GNAZ, GNB1, GNB1-DT, GNB1L, GNB2, GNB3, GNB4, GNB5, GNG2, GNG4, GNG7, GNG8, GNL1, GNL2, GNL3, GNL3L, GNLY, GNMT,
GNPAT, GNPDA1, GNPTG, GNRHR2, GNS, GOLGA1, GOLGA2, GOLGA3, GOLGA4, GOLGA4-AS1, GOLGA7, GOLGA8B, GOLGB1, GOLM2, GOLPH3, GON4L, GON7, GOPC, GORASP1, GORASP2, GOSR1, GOSR2, GOT1, GOT1-DT, GP1BB,
GP2, GP6, GP9, GPAA1, GPALPP1, GPANK1, GPAT3, GPATCH11, GPATCH2, GPATCH2L, GPATCH3, GPATCH4, GPATCH8, GPBAR1, GPBP1, GPBP1L1, GPC1, GPC1-AS1, GPC2, GPC5, GPCPD1, GPD1, GPD1L, GPD2, GPER1,
GPHA2, GPHN, GPHRA, GPI, GPIHBP1, GPKOW, GPLD1, GPN1, GPN2, GPN3, GPR107, GPR108, GPR137, GPR152, GPR157, GPR160, GPR162, GPR17, GPR173, GPR176, GPR176-DT, GPR179, GPR19, GPR199P, GPR22,
GPR25, GPR3, GPR35, GPR37L1, GPR4, GPR63, GPR68, GPR85, GPR89P, GPRC5B, GPRC5C, GPRC5D-AS1, GPRIN2, GPS1, GPS2, GPS2P1, GPSM1, GPSM2, GPSM3, GPT, GPT2, GPX1, GPX2, GPX3, GPX4,
GPX6, GPX7, GRAMD1A, GRAMD1C, GRAMD2A, GRAMD4, GRAMD4P3, GRASLND, GRB10, GRB14, GRB2, GRB7, GREB1, GREB1L, GREB1L-DT, GRHL1, GRHL3, GRHPR, GRIK3, GRIK5, GRIN1, GRIN2C, GRIN2D, GRIN3B, GRINA,
GRIP2, GRIPAP1, GRK1, GRK2, GRK3, GRK3-AS1, GRK4, GRK5, GRK6, GRM1, GRM2, GRM3, GRM4, GRM7, GRM8, GRPEL1, GRPEL2, GRSF1, GRTP1, GRWD1, GSAP, GSDMB, GSDMD, GSDME, GSE1,
GSK3A, GSK3B, GSK3B-DT, GSN, GSPT1, GSR, GSS, GSTA4, GSTCD, GSTK1, GSTM2, GSTM3, GSTM4, GSTO1, GSTO2, GSTP1, GSTZ1, GSX1, GTF2A1, GTF2A1-AS1, GTF2A1L, GTF2A2, GTF2B, GTF2E1, GTF2E2,
GTF2F1, GTF2F2, GTF2H1, GTF2H3, GTF2H4, GTF2I, GTF2IP12, GTF2IRD1, GTF2IRD1P1, GTF3A, GTF3AP2, GTF3C1, GTF3C2, GTF3C2-AS2, GTF3C3, GTF3C4, GTF3C5, GTF3C6, GTPBP1, GTPBP2, GTPBP3, GTPBP4, GTPBP6, GTPBP8, GTSE1,
GTSE1-DT, GUCA1A, GUCA2A, GUCD1, GUCY1A2, GUF1, GUK1, GULP1, GUSB, GUSBP11, GUSBP2, GUSBP5, GVQW3, GXYLT2, GYG1, GYPC, GYS1, GZF1, GZMB, GZMM, H1-0, H1-10, H1-4, H1-5, H1-9P,
H2AC1, H2AC10P, H2AC11, H2AC13, H2AC14, H2AC15, H2AC17, H2AC20, H2AC21, H2AC25, H2AC2P, H2AC4, H2AC6, H2AC7, H2AC8, H2AX, H2AZ1, H2AZ2, H2AZ2-DT, H2BC10, H2BC11, H2BC12, H2BC15, H2BC17, H2BC21,
H2BC26, H2BC27P, H2BC2P, H2BC3, H2BC4, H2BC7, H2BC8, H3-3A, H3-3B, H3C11, H3C12, H3C4, H3C5P, H3C7, H3C8, H3C9P, H4C1, H4C12, H4C13, H4C16, H4C2, H4C8, H6PD, HAAO, HACD1,
HACD2, HACD3, HACE1, HACL2, HADH, HADHA, HADHB, HAGH, HAGHL, HAGLR, HAMP, HAND1, HAND2, HAND2-AS1, HAP1, HAPSTR1, HAR1B, HARBI1, HARS1, HARS2, HAS1, HAS3, HASPIN, HAT1, HAUS2,
HAUS3, HAUS4, HAUS5, HAUS5-DT, HAUS7, HAUS8, HAX1, HBM, HBP1, HCCS-DT, HCFC1, HCFC1-AS1, HCFC1R1, HCFC2, HCG15, HCG18, HCG20, HCG25, HCG27, HCG4P8, HCG9, HCK, HCN1, HCN2, HCN3,
HCN4, HCP5, HCRTR1, HDAC1, HDAC10, HDAC11, HDAC11-AS1, HDAC2, HDAC3, HDAC4, HDAC4-AS1, HDAC5, HDAC6, HDAC7, HDC, HDDC2, HDDC3, HDGF, HDGFL1, HDGFL2, HDHD2, HDHD3, HDHD5, HDIP1, HDLBP,
HEATR4, HEATR5A, HEATR5A-DT, HEATR5B, HEATR6, HEBP2, HEBP2P1, HECTD1, HECTD2, HECTD4, HECW2, HEG1, HEIH, HELZ, HELZ2, HENMT1, HERC1, HERC2, HERC2P2, HERC3, HERC4, HERC6, HERPUD1, HERPUD2, HERPUD2-AS1,
HES2, HES4, HES5, HES6, HEXA, HEXA-AS1, HEXB, HEXD, HEXIM2, HEXIM2-AS2, HEY1, HEY2-AS1, HFE, HFM1, HGFAC, HGH1, HGS, HGSNAT, HHAT, HHATL, HHATL-AS1, HHEX, HIBADH, HIBCH, HID1,
HIF1A, HIF1A-AS3, HIF1AN, HIF3A, HIGD1A, HIGD2A, HIGD2B, HIKESHI, HILPDA, HILPDA-AS1, HINFP, HINT1, HINT2, HIP1, HIP1R, HIPK1, HIPK1-AS1, HIPK2, HIPK3, HIPK4, HIRA, HIRIP3, HIST1H3B, HIST1H3C, HIVEP1,
HIVEP2, HIVEP3, HJURP, HJV, HK1, HK2, HK2-DT, HK3, HLA-A, HLA-C, HLA-DMA, HLA-DOA, HLA-DPA1, HLA-E, HLA-F, HLA-F-AS1, HLA-H, HLA-K, HLA-L, HLA-V, HLCS, HLCS-AS1, HLF, HLTF, HM13,
HM13-AS1, HM13-IT1, HMBOX1, HMBS, HMCES, HMG20A, HMG20B, HMGA1, HMGA2, HMGB1, HMGB2, HMGB3, HMGB3P22, HMGCL, HMGCLL1, HMGCR, HMGCS1, HMGN1, HMGN1P32, HMGN2, HMGN3, HMGN3-AS1, HMGN4, HMGXB3, HMGXB4,
HMMR, HMOX2, HMX2, HNF1A, HNF1A-AS1, HNF1B, HNF4G, HNRNPA0, HNRNPA1, HNRNPA2B1, HNRNPA3, HNRNPAB, HNRNPC, HNRNPD, HNRNPDL, HNRNPF, HNRNPH1, HNRNPH3, HNRNPK, HNRNPL, HNRNPLL, HNRNPR, HNRNPU, HNRNPUL1, HNRNPUL2,
HNRNPUL2-BSCL2, HOGA1, HOMER1, HOMER3, HOMEZ, HOOK1, HOOK2, HOOK3, HORMAD1, HOTAIR, HOTAIRM1, HOXA-AS3, HOXA1, HOXA11, HOXA11-AS, HOXA2, HOXA3, HOXA4, HOXA6, HOXA7, HOXB-AS1, HOXB-AS3, HOXB-AS4, HOXB2, HOXB3,
HOXB5, HOXB6, HOXB7, HOXB8, HOXC-AS1, HOXC-AS2, HOXC10, HOXC13, HOXC9, HOXD1, HOXD10, HOXD11, HOXD12, HOXD3, HOXD4, HP1BP3, HPCA, HPCAL1, HPCAL4, HPD, HPN, HPN-AS1, HPS1, HPS5, HPSE,
HR, HRAS, HRC, HRK, HROB, HS1BP3, HS2ST1, HS3ST2, HS3ST3B1, HS3ST5, HSBP1, HSCB, HSD11B1-AS1, HSD11B1L, HSD11B2, HSD17B1-AS1, HSD17B12, HSD17B14, HSD17B4, HSD17B6, HSD17B7, HSD17B7P2, HSD17B8, HSDL1, HSDL2,
HSF1, HSF2BP, HSF4, HSP90AA1, HSP90AB1, HSP90B1, HSPA12B, HSPA13, HSPA14, HSPA1A, HSPA1L, HSPA2, HSPA2-AS1, HSPA4, HSPA4L, HSPA5, HSPA5-DT, HSPA5P1, HSPA6, HSPA8, HSPA9, HSPB1, HSPB2-C11orf52, HSPB6, HSPB7,
HSPB9, HSPBAP1, HSPBP1, HSPD1, HSPE1, HSPE1-MOB4, HSPG2, HSPH1, HTATIP2, HTD2, HTR1E, HTR5A, HTR5BP, HTR7, HTR7P1, HTRA2, HTT, HTT-AS, HUNK, HUS1, HUS1B, HUWE1, HVCN1, HYAL1, HYAL2,
HYAL3, HYCC1, HYI, HYI-AS1, HYLS1, HYMAI, HYOU1, IAH1, IARS1, IBA57, IBA57-DT, IBTK, ICA1, ICA1L, ICAM1, ICAM2, ICAM3, ICAM5, ICE1, ICE2, ICMT, ICMT-DT, ID1, ID2, ID2-AS1,
ID3, IDE, IDH1, IDH1-AS1, IDH3G, IDI1, IDNK, IDUA, IER2, IER3, IFFO1, IFFO2, IFI27, IFI27L1, IFI30, IFI35, IFIT5, IFITM1, IFITM10, IFITM2, IFITM3, IFITM5, IFNAR1, IFNAR2, IFNGR1,
IFNGR2, IFNL4, IFNLR1, IFRD1, IFRD2, IFT122, IFT140, IFT172, IFT20, IFT25, IFT38, IFT43, IFT46, IFT52, IFT54, IFT56, IFT70A, IFT70B, IFT74, IFT74-AS1, IFT80, IGBP1, IGBP1C, IGDCC3, IGDCC4,
IGF1R, IGF2, IGF2BP1, IGF2BP2, IGF2BP2-AS1, IGF2BP3, IGF2R, IGFBP1, IGFBP2, IGFBP3, IGFBP6, IGFL4, IGFLR1, IGFN1, IGHD1-7, IGHD2-15, IGHD6-13, IGHE, IGHG3, IGHMBP2, IGHV7-81, IGKC, IGKV2D-40, IGLC1, IGLC2,
IGLC5, IGLC7, IGLL5, IGLV1-36, IGLV1-40, IGLV1-44, IGLV1-47, IGLV1-50, IGLV1-51, IGLV10-54, IGLV11-55, IGLV2-11, IGLV2-14, IGLV2-18, IGLV2-23, IGLV2-8, IGLV3-10, IGLV3-12, IGLV3-17, IGLV3-21, IGLV3-22, IGLV3-27, IGLV3-32, IGLV3-6, IGLV3-7,
IGLV4-3, IGLV4-60, IGLV4-69, IGLV5-37, IGLV5-45, IGLV5-48, IGLV6-57, IGLV7-43, IGLV8-61, IGLV9-49, IGLVI-42, IGLVI-68, IGLVI-70, IGLVIV-53, IGLVV-58, IGLVV-66, IGSF23, IGSF3, IGSF8, IGSF9, IHH, IK, IKBIP, IKBKB, IKBKB-DT,
IKBKG, IKBKGP1, IKZF1, IKZF2, IKZF3, IKZF4, IKZF5, IL10RA, IL10RB, IL11, IL12B, IL12RB1, IL13, IL13RA1, IL15, IL15RA, IL17B, IL17D, IL17RA, IL17RB, IL17RC, IL17RD, IL17RE, IL17REL, IL18R1,
IL1R1, IL1R2, IL1RN, IL23A, IL27, IL27RA, IL3, IL32, IL34, IL40, IL4I1, IL4R, IL5, IL5RA, IL6, IL6R, IL6ST, IL6ST-DT, IL9RP2, ILDR2, ILF2, ILF3, ILF3-DT, ILK, ILKAP,
ILRUN, ILRUN-AS1, IMMP1L, IMMP2L, IMMT, IMP3, IMP4, IMPA1, IMPA2, IMPACT, IMPDH1, IMPDH2, IMPG1, INAFM1, INAFM2, INAVA, INCA1, INCENP, INF2, ING1, ING2, ING2-DT, ING3, ING4, ING5,
INHA, INHBE, INIP, INKA2, INKA2-AS1, INO80, INO80B, INO80B-WBP1, INO80C, INO80D, INO80E, INPP1, INPP5A, INPP5B, INPP5D, INPP5F, INPP5J, INPP5K, INPPL1, INS, INS-IGF2, INSIG1, INSIG1-DT, INSL3, INSL6,
INSM1, INSRR, INSYN1, INTS1, INTS10, INTS11, INTS12, INTS13, INTS14, INTS15, INTS2, INTS3, INTS4, INTS5, INTS6, INTS6-AS1, INTS6L, INTS6L-AS1, INTS7, INTS9, INTU, INVS, IP6K1, IP6K2, IPMK,
IPO11, IPO13, IPO4, IPO5, IPO7, IPO8, IPO8P1, IPO9, IPO9-AS1, IPPK, IQANK1, IQCB1, IQCC, IQCE, IQCH, IQCH-AS1, IQCK, IQCK-AS1, IQGAP2, IQSEC1, IRAG1, IRAG1-AS1, IRAK1, IRAK1BP1, IRAK4,
IREB2, IRF1, IRF2, IRF2-DT, IRF2BP1, IRF2BP2, IRF2BPL, IRF3, IRF5, IRF6, IRF7, IRF8, IRF9, IRGM, IRGQ, IRS1, IRS2, IRX3, IRX5, ISCA1, ISCU, ISG15, ISG20, ISG20L2, ISL1,
ISL2, ISLR, ISLR2, ISM1, ISM2, ISOC1, ISOC2, IST1, ISY1, ISY1-RAB43, ISYNA1, ITCH, ITFG1, ITFG2, ITFG2-AS1, ITGA1, ITGA2, ITGA2B, ITGA3, ITGA5, ITGA6, ITGA7, ITGA9, ITGA9-AS1, ITGAD,
ITGAL, ITGAX, ITGB1, ITGB1-DT, ITGB1BP1, ITGB2, ITGB3, ITGB3BP, ITGB4, ITGB5, ITGB7, ITGB8, ITGB8-AS1, ITGBL1, ITIH1, ITIH3, ITIH4, ITIH5, ITK, ITM2B, ITM2C, ITPA, ITPK1, ITPKA, ITPKB,
ITPKC, ITPR1, ITPR1-DT, ITPR2, ITPR3, ITPRID2, ITPRIPL1, ITSN1, ITSN2, IVD, IVNS1ABP, IZUMO1, IZUMO2, IZUMO4, JADE1, JADE2, JAG1, JAG2, JAK1, JAK2, JAK3, JAKMIP1, JARID2, JARID2-AS1, JDP2,
JKAMP, JMJD1C, JMJD4, JMJD6, JMJD7, JMJD7-PLA2G4B, JMJD8, JMY, JOSD1, JOSD2, JPH3, JPH4, JPT1, JRK, JRKL, JSRP1, JTB, JTB-DT, JUN, JUNB, JUND, JUP, KALRN, KANK1, KANK1-AS1,
KANK2, KANSL1, KANSL1-AS1, KANSL1L, KANSL2, KANSL3, KARS1, KARS1P2, KASH5, KAT14, KAT2A, KAT2B, KAT5, KAT6A, KAT6B, KAT7, KAT8, KATNA1, KATNAL1, KATNAL2, KATNB1, KATNIP, KAZALD1, KAZALD1-DT, KAZN,
KBTBD11-OT1, KBTBD2, KBTBD3, KBTBD4, KBTBD6-DT, KBTBD8, KCMF1, KCNA2, KCNAB1, KCNAB2, KCNB1, KCNC1, KCNC2, KCND2, KCND3, KCNF1, KCNG3, KCNG4, KCNH1, KCNH2, KCNH3, KCNH4, KCNH7, KCNIP1-OT1, KCNIP2-AS1,
KCNIP3, KCNIP4, KCNJ10, KCNJ11, KCNJ15, KCNJ2, KCNJ4, KCNJ6, KCNJ8, KCNK1, KCNK10, KCNK17, KCNK4-CATSPERZ, KCNK5, KCNK6, KCNK7, KCNMA1, KCNMB4, KCNN1, KCNN3, KCNN4, KCNQ1, KCNQ1OT1, KCNQ2, KCNQ4,
KCNQ5, KCNS2, KCNS3, KCNT1, KCP, KCTD1, KCTD10, KCTD11, KCTD13, KCTD14, KCTD15, KCTD16, KCTD18, KCTD19, KCTD2, KCTD21, KCTD21-AS1, KCTD3, KCTD6, KCTD7, KCTD9, KDELR1, KDELR2, KDF1, KDM2A,
KDM2B, KDM3A, KDM3B, KDM4A, KDM4B, KDM4C, KDM4D, KDM5A, KDM5B, KDM5C, KDM6A, KDM6B, KDM7A, KDM8, KDSR, KDSR-DT, KEAP1, KGD4, KHDC1, KHDC1-AS1, KHDC4, KHDRBS2, KHDRBS3, KHK, KHNYN,
KHSRP, KIAA0040, KIAA0319, KIAA0319L, KIAA0513, KIAA0586, KIAA0753, KIAA0930, KIAA1143, KIAA1217, KIAA1328, KIAA1549, KIAA1586, KIAA1614-AS1, KIAA1671, KIAA1671-AS1, KIAA1755, KIAA1958, KICS2, KIF11, KIF12, KIF13A, KIF13B, KIF14, KIF15,
KIF16B, KIF17, KIF18A, KIF18B, KIF1A, KIF1B, KIF1C, KIF20A, KIF20B, KIF21A, KIF21B, KIF22, KIF23, KIF23-AS1, KIF25, KIF26B, KIF26B-AS1, KIF27, KIF2A, KIF2C, KIF3AP1, KIF3B, KIF3C, KIF4B, KIF5A,
KIF5B, KIF6, KIF9, KIFAP3, KIFBP, KIFC1, KIFC2, KIFC3, KILH, KIN, KIR3DX1, KIRREL2, KISS1R, KLC1, KLC2, KLC3, KLC4, KLF1, KLF10, KLF11, KLF13, KLF14, KLF15, KLF16, KLF2-DT,
KLF3, KLF4, KLF5, KLF6, KLF7, KLHDC1, KLHDC10, KLHDC2, KLHDC3, KLHDC4, KLHDC7A, KLHDC8A, KLHDC8B, KLHDC9, KLHL10, KLHL12, KLHL17, KLHL18, KLHL2, KLHL20, KLHL21, KLHL22, KLHL24, KLHL26, KLHL27,
KLHL28, KLHL30, KLHL31, KLHL35, KLHL36, KLHL42, KLHL7, KLHL8, KLHL9, KLK11, KLK12, KLK3, KLK6, KLK8, KLLN, KLRG1, KMT2A, KMT2B, KMT2C, KMT2D, KMT2E, KMT5A, KMT5B, KMT5C, KNCN,
KNOP1, KNSTRN, KNTC1, KPNA1, KPNA2, KPNA3, KPNA4, KPNA6, KPNB1, KPNB1-DT, KPTN, KRABD1, KRABD2, KRABD3, KRABD4, KRABD5, KRCC1, KREMEN2, KRI1, KRIT1, KRT12, KRT13, KRT15, KRT16, KRT18,
KRT18P13, KRT18P34, KRT18P35, KRT18P37, KRT18P4, KRT18P58, KRT18P61, KRT18P64, KRT18P67, KRT18P9, KRT20, KRT23, KRT24, KRT42P, KRT5, KRT7, KRT8, KRT80, KRT85, KRT8P10, KRT8P12, KRT8P18, KRT9, KRTAP10-1, KRTAP10-4,
KRTAP10-6, KRTAP19-3, KRTAP5-11, KRTAP5-8, KRTAP9-1, KRTCAP2, KRTCAP3, KRTDAP, KSR1, KTN1, KTN1-AS1, KXD1, KYAT1, KYAT3, L2HGDH, L34079.2, L3HYPDH, L3MBTL1, L3MBTL3, L3MBTL4, LACC1, LACTB, LACTB2-AS1, LAD1, LAIR1,
LAMA1, LAMA3, LAMA4, LAMA5, LAMB1, LAMB2, LAMB3, LAMB4, LAMC1, LAMC3, LAMP1, LAMP3, LAMTOR2, LAMTOR3, LAMTOR4, LAMTOR5, LAMTOR5-AS1, LANCL1, LANCL2, LAP3, LAPTM4A, LAPTM4B, LAPTM5, LARGE1-AS1, LARGE2,
LARP1, LARP1B, LARP4, LARP4B, LARP7, LARS1, LARS2, LASP1, LAT, LAT2, LATS1, LBHD1, LBR, LBX1-AS1, LBX2, LBX2-AS1, LCA5, LCA5L, LCAT, LCDR, LCK, LCLAT1, LCMT1, LCMT1-AS1, LCN10,
LCN12, LCN2, LCNL1, LCOR, LCORL, LDB1, LDHA, LDHAL6A, LDHB, LDHBP1, LDHC, LDHD, LDLR, LDLRAD2, LDLRAD4, LDLRAP1, LEF1, LEF1-AS1, LEFTY1, LEKR1, LEMD1, LEMD1-DT, LEMD2, LENG1, LENG8,
LENG8-AS1, LENG9, LEPR, LEPROT, LEPROTL1, LETM1, LETM2, LETMD1, LFNG, LGALS1, LGALS3, LGALS3BP, LGALS4, LGALS7, LGALS8, LGI4, LGMN, LGR4, LGR4-AS1, LGR5, LGR6, LHB, LHFPL2, LHFPL4, LHFPL5,
LHPP, LHX1, LHX3, LHX4, LHX9, LIAS, LIF, LIF-AS1, LIFR, LIFR-AS1, LIG1, LIG3, LIG4, LILRB1, LILRB3, LIMA1, LIMD1, LIMD2, LIME1, LIMK1, LIMK2, LIMS1, LIMS2, LIN28A, LIN28B,
LIN28B-AS1, LIN37, LIN52, LIN7A, LIN7B, LIN7C, LIN9, LINC-PINT, LINC00051, LINC00200, LINC00229, LINC00237, LINC00240, LINC00243, LINC00244, LINC00261, LINC00327, LINC00339, LINC00355, LINC00408, LINC00467, LINC00471, LINC00479, LINC00484, LINC00486,
LINC00494, LINC00517, LINC00536, LINC00567, LINC00570, LINC00612, LINC00618, LINC00620, LINC00629, LINC00641, LINC00652, LINC00659, LINC00661, LINC00662, LINC00664, LINC00665, LINC00667, LINC00680, LINC00682, LINC00685, LINC00689, LINC00837, LINC00846, LINC00847, LINC00851,
LINC00853, LINC00856, LINC00857, LINC00869, LINC00881, LINC00886, LINC00896, LINC00898, LINC00904, LINC00910, LINC00917, LINC00926, LINC00933, LINC00941, LINC00942, LINC00996, LINC01003, LINC01010, LINC01012, LINC01015, LINC01018, LINC01087, LINC01089, LINC01098, LINC01115,
LINC01116, LINC01124, LINC01126, LINC01128, LINC01132, LINC01134, LINC01140, LINC01144, LINC01149, LINC01159, LINC01169, LINC01180, LINC01229, LINC01231, LINC01260, LINC01264, LINC01270, LINC01271, LINC01273, LINC01275, LINC01276, LINC01280, LINC01285, LINC01287, LINC01298,
LINC01300, LINC01304, LINC01305, LINC01336, LINC01342, LINC01348, LINC01356, LINC01359, LINC01391, LINC01398, LINC01409, LINC01410, LINC01426, LINC01431, LINC01451, LINC01460, LINC01465, LINC01484, LINC01485, LINC01494, LINC01497, LINC01502, LINC01503, LINC01511, LINC01523,
LINC01531, LINC01551, LINC01558, LINC01567, LINC01569, LINC01572, LINC01600, LINC01606, LINC01607, LINC01623, LINC01627, LINC01635, LINC01637, LINC01648, LINC01671, LINC01686, LINC01703, LINC01711, LINC01718, LINC01730, LINC01750, LINC01762, LINC01770, LINC01775, LINC01778,
LINC01779, LINC01780, LINC01783, LINC01797, LINC01815, LINC01816, LINC01819, LINC01823, LINC01833, LINC01837, LINC01840, LINC01844, LINC01852, LINC01890, LINC01902, LINC01909, LINC01962, LINC01964, LINC01970, LINC01979, LINC01985, LINC01988, LINC01990, LINC01992, LINC01993,
LINC02011, LINC02018, LINC02022, LINC02026, LINC02028, LINC02043, LINC02080, LINC02128, LINC02133, LINC02139, LINC02166, LINC02167, LINC02175, LINC02212, LINC02226, LINC02236, LINC02247, LINC02280, LINC02281, LINC02282, LINC02288, LINC02317, LINC02321, LINC02323, LINC02324,
LINC02352, LINC02356, LINC02418, LINC02432, LINC02444, LINC02453, LINC02481, LINC02482, LINC02517, LINC02525, LINC02538, LINC02539, LINC02569, LINC02579, LINC02583, LINC02590, LINC02593, LINC02596, LINC02608, LINC02609, LINC02610, LINC02613, LINC02643, LINC02682, LINC02709,
LINC02716, LINC02722, LINC02724, LINC02730, LINC02739, LINC02753, LINC02762, LINC02764, LINC02766, LINC02777, LINC02798, LINC02809, LINC02818, LINC02840, LINC02846, LINC02851, LINC02868, LINC02870, LINC02891, LINC02897, LINC02900, LINC02901, LINC02908, LINC02936, LINC02954,
LINC02961, LINC02965, LINC02971, LINC02980, LINC02981, LINC02982, LINC02983, LINC02985, LINC02987, LINC02990, LINC03009, LINC03011, LINC03013, LINC03015, LINC03033, LINC03034, LINC03040, LINC03048, LINC03052, LINC03053, LINC03057, LINC03100, LINC03126, LINC03143, LINC03146,
LINC03235, LINGO1, LINGO1-AS1, LINGO1-AS3, LINS1, LIPA, LIPE, LIPG, LIPT1, LIPT2, LITAF, LITAFD, LITATS1, LKAAEAR1, LLGL1, LLGL2, LLPH, LLPH-DT, LMAN2, LMAN2L, LMBR1, LMBR1L, LMBRD2, LMCD1, LMF1,
LMF1-AS1, LMF2, LMLN, LMNA, LMNB1, LMNB1-DT, LMNB2, LMNTD2, LMNTD2-AS1, LMO1, LMO2, LMO3, LMO4, LMO7, LMO7-AS1, LMTK1, LNC-LBCS, LNCATV, LNCPRESS1, LNCTAM34A, LNP1, LNPEP, LNPK, LNX1-AS1, LNX2,
LOC100128079, LOC100128093, LOC100128334, LOC100128362, LOC100128610, LOC100128770, LOC100128833, LOC100130357, LOC100130587, LOC100130612, LOC100131496, LOC100133102, LOC100287808, LOC100288123, LOC100289230, LOC100418885, LOC100419572, LOC100419654, LOC100419928, LOC100420066, LOC100420116, LOC100420423, LOC100420658, LOC100421028, LOC100421100,
LOC100421257, LOC100421259, LOC100421646, LOC100422399, LOC100422497, LOC100422528, LOC100505942, LOC100506235, LOC100506405, LOC100507053, LOC100507250, LOC100631243, LOC100652758, LOC100996437, LOC100996660, LOC101926907, LOC101927253, LOC101927259, LOC101927495, LOC101927572, LOC101927609, LOC101927687, LOC101927702, LOC101927793, LOC101928053,
LOC101928295, LOC101928450, LOC101928525, LOC101928881, LOC101928965, LOC101929021, LOC101929269, LOC101929270, LOC101929372, LOC101929408, LOC101929488, LOC101929494, LOC101929566, LOC101929609, LOC101929657, LOC101930276, LOC102606466, LOC102723324, LOC102723566, LOC102724087, LOC102724220, LOC102724323, LOC102724877, LOC105274304, LOC105369167,
LOC105369306, LOC105369595, LOC105369728, LOC105370103, LOC105370455, LOC105370532, LOC105370670, LOC105370792, LOC105370921, LOC105371006, LOC105371062, LOC105371083, LOC105371200, LOC105371240, LOC105371508, LOC105371762, LOC105371789, LOC105371824, LOC105371899, LOC105372165, LOC105372253, LOC105372295, LOC105372424, LOC105372430, LOC105372441,
LOC105372480, LOC105372705, LOC105372710, LOC105372988, LOC105373418, LOC105374042, LOC105374629, LOC105374796, LOC105374901, LOC105374971, LOC105374989, LOC105375303, LOC105375589, LOC105376350, LOC105376805, LOC105376892, LOC105376944, LOC105377134, LOC105377155, LOC105377329, LOC105377730, LOC105379030, LOC107984399, LOC107984643, LOC107984851,
LOC107984948, LOC107984970, LOC107985020, LOC107985028, LOC107985101, LOC107985532, LOC107986178, LOC107986277, LOC107986400, LOC110467522, LOC110467523, LOC112267969, LOC112268176, LOC115308161, LOC122526780, LOC124900188, LOC124900193, LOC124900217, LOC124900275, LOC124900277, LOC124900284, LOC124900316, LOC124900339, LOC124900370, LOC124900372,
LOC124900375, LOC124900379, LOC124900380, LOC124900394, LOC124900399, LOC124900430, LOC124900452, LOC124900457, LOC124900540, LOC124900560, LOC124900637, LOC124901355, LOC124901405, LOC124901582, LOC124902013, LOC124902108, LOC124902280, LOC124902453, LOC124902723, LOC124902769, LOC124902964, LOC124903026, LOC124903031, LOC124903372, LOC124903398,
LOC124903567, LOC124903619, LOC124903629, LOC124903667, LOC124903670, LOC124903852, LOC124903931, LOC124904039, LOC124904048, LOC124904072, LOC124904152, LOC124904154, LOC124904535, LOC124904542, LOC124904546, LOC124904553, LOC124904631, LOC124904640, LOC124904701, LOC124904767, LOC124904795, LOC124904802, LOC124904882, LOC124904917, LOC124904974,
LOC124905013, LOC124905069, LOC124905119, LOC124905170, LOC124905176, LOC124905349, LOC124905951, LOC124906144, LOC124906209, LOC124906712, LOC124907725, LOC124907978, LOC124908064, LOC124909496, LOC127814295, LOC154449, LOC158434, LOC284798, LOC317727, LOC388282, LOC389199, LOC390251, LOC391741, LOC400622, LOC400627,
LOC441179, LOC729732, LOH12CR2, LONP1, LONP2, LONRF1, LONRF2, LONRF3, LOX, LOXL1, LOXL1-AS1, LOXL2, LOXL3, LPCAT1, LPCAT4, LPGAT1, LPGAT1-AS1, LPIN1, LPIN2, LPIN3, LPP, LPP-AS2, LPXN, LRATD1, LRBA,
LRCH1, LRCH4, LRFN2, LRFN3, LRFN4, LRFN5, LRG1, LRIG2-DT, LRIG3, LRIG3-DT, LRMDA, LRP1, LRP1-AS, LRP10, LRP12, LRP1B, LRP2, LRP2BP, LRP3, LRP4-AS1, LRP5, LRP5L, LRP6, LRP8, LRPAP1,
LRPPRC, LRR1, LRRC1, LRRC14, LRRC2, LRRC20, LRRC23, LRRC24, LRRC27, LRRC28, LRRC3, LRRC3-DT, LRRC32-AS1, LRRC34, LRRC36, LRRC37A16P, LRRC37A3, LRRC37A5P, LRRC37A6P, LRRC37B, LRRC3B, LRRC4, LRRC41, LRRC42, LRRC45,
LRRC46, LRRC47, LRRC49, LRRC4C, LRRC51, LRRC56, LRRC57, LRRC58, LRRC61, LRRC71, LRRC72, LRRC73, LRRC74B, LRRC75B, LRRC77P, LRRC8A, LRRC8B, LRRC8C, LRRC8C-DT, LRRC8D, LRRC8E, LRRD1, LRRFIP1, LRRFIP2, LRRK1,
LRRK2, LRRN4, LRRTM3, LRSAM1, LRWD1, LSG1, LSM1, LSM10, LSM14A, LSM14B, LSM2, LSM3, LSM4, LSM5, LSM6, LSM7, LSM8, LSP1, LSR, LSS, LST1, LTAP1, LTB4R, LTB4R2, LTBP1,
LTBP2, LTBP3, LTBP4, LTBR, LTF, LTO1, LTO1P1, LTV1, LUC7L, LUC7L2, LUC7L3, LURAP1L, LUZP1, LXN, LY6E, LY6G5B, LY6G5C, LY6H, LY6S-AS1, LYAR, LYL1, LYN, LYNX1, LYPD2, LYPD3,
LYPD6, LYPLA1, LYPLA2, LYPLAL1, LYPLAL1-DT, LYRM1, LYRM2, LYRM4, LYRM4-AS1, LYRM9, LYSET, LYSMD1, LYSMD4, LYST, LZIC, LZTFL1, LZTR1, LZTS2, LZTS3, M6PR, MACF1, MACIR, MACO1, MACROD1, MACROH2A1,
MAD1L1, MAD2L1BP, MAD2L2, MADCAM1, MADD, MAEA, MAEL, MAF, MAF1, MAFA, MAFA-AS1, MAFB, MAFF, MAFG, MAFK, MAFTRR, MAG, MAGEA8, MAGEB2, MAGEC1, MAGEC3, MAGED1, MAGED2, MAGEF1, MAGI1,
MAGI1-IT1, MAGI2, MAGI2-AS3, MAGI3, MAGIX, MAGOH, MAGOH-DT, MAHAC, MAIP1, MAK16, MAL2, MALAT1, MALL, MALT1, MALT1-AS1, MAMDC4, MAML1, MAML3, MAMLD1, MAMSTR, MAN1A1, MAN1A2, MAN1B1, MAN1B1-DT, MAN1C1,
MAN2A2, MAN2B1, MAN2B2, MAN2C1, MANEA-DT, MANEAL, MANEALP1, MANF, MANSC1, MAOA, MAOB, MAP1A, MAP1B, MAP1LC3B, MAP1LC3B2, MAP2, MAP2K1, MAP2K2, MAP2K3, MAP2K7, MAP3K1, MAP3K10, MAP3K11, MAP3K12, MAP3K13,
MAP3K14, MAP3K20, MAP3K20-AS1, MAP3K3, MAP3K4, MAP3K4-AS1, MAP3K5, MAP3K6, MAP3K7, MAP3K7CL, MAP3K8, MAP4, MAP4K1, MAP4K1-AS1, MAP4K2, MAP4K3, MAP4K3-DT, MAP4K4, MAP4K5, MAP6, MAP7, MAP7-AS1, MAP7D1, MAP9, MAPDA,
MAPK1, MAPK12, MAPK13, MAPK14, MAPK1IP1L, MAPK3, MAPK6, MAPK6-DT, MAPK7, MAPK8, MAPK8IP3, MAPK9, MAPK9-DT, MAPKAPK2, MAPKAPK3, MAPKAPK5, MAPKAPK5-AS1, MAPKBP1, MAPRE2, MAPT, MAPT-IT1, MARCHF1, MARCHF2, MARCHF3, MARCHF4,
MARCHF5, MARCHF6, MARCHF6-DT, MARCHF7, MARCHF8, MARCHF9, MARCKS, MARCO, MARF1, MARK1, MARK2, MARK2P10, MARK2P19, MARK2P5, MARK3, MARK4, MARS1, MARVELD3, MAST1, MAST2, MAST3, MAST4, MASTL, MAT2A, MAT2B,
MATCAP2, MATN1-AS1, MATN2, MATN3, MATN4, MATR3, MAU2, MAVS, MAX, MAZ, MB, MB21D2, MBD1, MBD3, MBD3L1, MBD4, MBD5, MBD6, MBIP, MBLAC1, MBLAC2, MBNL1, MBNL1-AS1, MBNL3, MBOAT1,
MBOAT2, MBOAT7, MBP, MBTD1, MBTPS1, MBTPS2, MC1R, MC5R, MCAM, MCAT, MCC, MCCD1P1, MCEE, MCEMP1, MCF2L, MCF2L2, MCF2L2P1, MCFD2, MCHR1, MCL1, MCM2, MCM3, MCM3AP, MCM4, MCM5,
MCM7, MCM9, MCMBP, MCMDC2, MCPH1, MCRIP1, MCRIP2, MCRS1, MCTP1, MCTS1, MCTS2, MCUB, MCUR1, MDC1, MDFI, MDGA1, MDH1, MDH1B, MDH2, MDK, MDM2, MDM4, MDP1, MDS2, ME2,
ME3, MEA1, MEAF6, MEAK7, MECOM, MECP2, MECR, MED11, MED12, MED13, MED13L, MED14, MED15, MED15P9, MED16, MED17, MED18, MED19, MED20, MED21, MED22, MED23, MED24, MED25, MED26,
MED27, MED28, MED28-DT, MED29, MED30, MED31, MED8, MED9, MEF2A, MEF2C, MEF2C-AS1, MEF2C-AS2, MEF2D, MEG3, MEGF10, MEGF11, MEGF6, MEGF8, MEGF9, MEIKIN, MEIOC, MEIS1, MEIS1-AS2, MEIS2, MEIS3,
MELK, MELTF, MELTF-AS1, MEMO1, MEPCE, MERTK, MESD, MESP1, MESP2, MEST, MESTIT1, MET, METAP1, METAP1D, METAP2, Metazoa_SRP, METRN, METRNL, METTL1, METTL13, METTL14-DT, METTL15, METTL16, METTL17, METTL18,
METTL21A, METTL22, METTL23, METTL24, METTL25, METTL25B, METTL26, METTL2A, METTL3, METTL4, METTL5, METTL5P1, METTL6, METTL8, METTL9, MEX3B, MEX3C, MEX3D, MFAP3, MFF, MFF-DT, MFGE8, MFHAS1, MFN1, MFN2,
MFNG, MFRP, MFSD1, MFSD11, MFSD12, MFSD2B, MFSD8, MGA, MGAT1, MGAT2, MGAT3, MGAT4A, MGAT4B, MGAT5, MGAT5B, MGC16275, MGME1, MGMT, MGRN1, MGST1, MGST3, MHENCR, MIA, MIA2, MIA2-AS1,
MIA3, MIAT, MIATNB, MIB1, MIB2, MICA, MICAL1, MICAL2, MICAL3, MICALL1, MICALL2, MICB, MICOS10-DT, MICOS13, MICU1, MICU3, MID1, MID1IP1, MIDEAS, MIDEAS-AS1, MIDN, MIEF1, MIEF2, MIEN1, MIER1,
MIER2, MIER3, MIF, MIF4GD, MIF4GD-DT, MIGA1, MIGA2, MIIP, MILIP, MILR1, MIMS1, MIMT1, MINCR, MINDY1, MINDY2-DT, MINK1, MIOS, MIP, MIPEPP3, MIPOL1, MIR1-1HG, MIR100HG, MIR106B, MIR1203, MIR1205,
MIR1228, MIR1238, MIR1250, MIR1258, MIR126, MIR1260A, MIR1260B, MIR1275, MIR1276, MIR1286, MIR1293, MIR1302-3, MIR130AHG, MIR1343, MIR138-2, MIR141, MIR142HG, MIR146B, MIR1470, MIR148A, MIR149, MIR153-1, MIR1538, MIR17HG, MIR181C,
MIR181D, MIR182, MIR183, MIR185, MIR190B, MIR191, MIR1915, MIR1915HG, MIR193A, MIR193B, MIR193BHG, MIR194-2HG, MIR196A1, MIR1976, MIR199B, MIR200A, MIR200C, MIR200CHG, MIR208A, MIR210, MIR210HG, MIR2113HG, MIR219A2HG, MIR223HG, MIR2276,
MIR22HG, MIR25, MIR26B, MIR3065, MIR3074, MIR3124, MIR3142HG, MIR3143, MIR3150A, MIR3150BHG, MIR3153, MIR3154, MIR3178, MIR3180-4, MIR3180-5, MIR3186, MIR3187, MIR3189, MIR3190, MIR3195, MIR3196, MIR3199-2, MIR320A, MIR328, MIR338,
MIR34AHG, MIR34B, MIR34C, MIR3529, MIR3613, MIR3646, MIR3659, MIR365A, MIR3661, MIR3678, MIR3680-1, MIR3684, MIR372, MIR373, MIR375, MIR378A, MIR378D2HG, MIR3909, MIR3912, MIR3913-1, MIR3918, MIR3928, MIR3934, MIR3936HG, MIR3944,
MIR3972, MIR425, MIR4254, MIR4257, MIR4258, MIR4259, MIR4269, MIR429, MIR4292, MIR4295, MIR4309, MIR4310, MIR4314, MIR4316, MIR4322, MIR4420, MIR4434, MIR4449, MIR4453HG, MIR4458HG, MIR4466, MIR4470, MIR4479, MIR4482, MIR4487,
MIR4497, MIR4504, MIR4505, MIR4508, MIR4512, MIR4515, MIR4519, MIR4520-2, MIR4521, MIR4522, MIR4525, MIR4530, MIR4531, MIR4632, MIR4638, MIR4646, MIR4648, MIR4655, MIR4664, MIR4665, MIR4673, MIR4674, MIR4686, MIR4689, MIR4692,
MIR4696, MIR4710, MIR4716, MIR4717, MIR4727, MIR4728, MIR4733, MIR4734, MIR4736, MIR4740, MIR4749, MIR4754, MIR4757, MIR4767, MIR4787, MIR483, MIR486-1, MIR503, MIR5087, MIR5088, MIR5089, MIR5091, MIR5188, MIR548AI, MIR548AL,
MIR548AW, MIR548H5, MIR548J, MIR5571, MIR5588, MIR5683, MIR5689HG, MIR5696, MIR574, MIR584, MIR589, MIR600HG, MIR601, MIR602, MIR6068, MIR6081, MIR6090, MIR6126, MIR615, MIR616, MIR625, MIR629, MIR638, MIR641, MIR642A,
MIR647, MIR6504, MIR6508, MIR657, MIR659, MIR662, MIR6720, MIR6728, MIR6730, MIR6737, MIR6745, MIR6746, MIR6747, MIR6750, MIR6752, MIR6753, MIR6766, MIR6767, MIR6772, MIR6775, MIR6777, MIR6781, MIR6784, MIR6790, MIR6792,
MIR6796, MIR6797, MIR6807, MIR6815, MIR6816, MIR6821, MIR6825, MIR6832, MIR6853, MIR6860, MIR6868, MIR6871, MIR6876, MIR6892, MIR7-3, MIR7-3HG, MIR7111, MIR7150, MIR7155, MIR7161, MIR760, MIR762, MIR762HG, MIR7974, MIR8059,
MIR8089, MIR885, MIR9-3HG, MIR93, MIR933, MIR9500, MIR96, MIRLET7I, MIRLET7IHG, MIS12, MIS18BP1, MISFA, MISP3, MITD1, MIX23, MIXL1, MKI67, MKLN1, MKLN1-AS, MKNK2, MKRN1, MKRN3, MKS1, MKX, MLEC,
MLF2, MLH1, MLH3, MLKL, MLLT1, MLLT10, MLLT3, MLLT6, MLN, MLPH, MLST8, MLX, MLXIP, MLXIPL, MMACHC, MMADHC, MMD, MME, MMEL1, MMP11, MMP14, MMP15, MMP17, MMP20-AS1, MMP24,
MMRN2, MMS19, MMS22L, MMUT, MNAT1, MND1, MNMIP1, MNS1, MNT, MNX1, MOB1A, MOB3A, MOCS2-DT, MOCS3, MOGAT1, MOGAT2, MOGAT3, MOK, MON1A, MON1B, MON2, MORC2, MORC3, MORF4L1, MORF4L2,
MORN1, MORN2, MORN3, MORN4, MORN5, MOSMO, MOSPD1, MOSPD3, MOV10, MPC1, MPC2, MPDU1, MPDU1-AS1, MPG, MPHOSPH10, MPHOSPH10P1, MPHOSPH6, MPHOSPH9, MPI, MPIG6B, MPLKIP, MPND, MPO, MPP1, MPP2,
MPP3, MPPE1, MPPE1P2, MPRIP, MPST, MPV17, MPV17L, MPV17L2, MPZ, MPZL2, MPZL3, MRAP, MRAS, MRC2, MRE11, MREG, MRFAP1, MRFAP1L1, MRFAP1L2, MRGBP, MRGPRE, MRGPRF-AS1, MRGPRG, MRGPRG-AS1, MRGPRX13P,
MRM1, MRM2, MRM3, MRNIP, MRNIP-DT, MRO, MROH1, MROH2A, MROH5, MROH6, MROH7, MROH8, MRPL1, MRPL10, MRPL12, MRPL13, MRPL14, MRPL15, MRPL16, MRPL17, MRPL18, MRPL19, MRPL20, MRPL20-AS1, MRPL21,
MRPL22, MRPL24, MRPL27, MRPL28, MRPL3, MRPL30, MRPL32, MRPL33, MRPL34, MRPL35, MRPL36, MRPL38, MRPL39, MRPL4, MRPL40, MRPL42, MRPL46, MRPL47, MRPL48, MRPL49, MRPL50, MRPL52, MRPL53, MRPL54, MRPL55,
MRPL57, MRPL58, MRPL9, MRPS10, MRPS11, MRPS14, MRPS16, MRPS17, MRPS18A, MRPS18B, MRPS18C, MRPS2, MRPS21, MRPS22, MRPS23, MRPS24, MRPS25, MRPS27, MRPS28, MRPS30, MRPS30-DT, MRPS31P5, MRPS33, MRPS34, MRPS35,
MRPS5, MRPS6, MRPS7, MRPS9, MRRF, MRS2P1, MRTFA, MRTFB, MRTO4, MS4A13, MSANTD1, MSANTD2, MSANTD2-AS1, MSH2-OT1, MSH3, MSH4, MSH5, MSH5-SAPCD1, MSH6, MSI1, MSI2, MSL1, MSL2, MSLNL, MSMP,
MSN, MSRB1, MSRB3, MST1, MST1L, MST1R, MSTO1, MT1A, MT1B, MT1E, MT1F, MT1G, MT1JP, MT1X, MT2A, MTA1, MTA1-DT, MTA2, MTA3, MTARC1, MTARC2, MTATP6P26, MTBP, MTCH1, MTCL1
